Macular geographic atrophy
Homo sapiens, Human Phenotype Ontology gene annotations

Chronic progressive degeneration of the macula that can be seen as part of late-stage age-related macular degeneration (AMD).

Identifier: HP:0031609
Synonyms: Geographic atrophy; Geographic atrophy of the macula
Parent terms: is a Retinal atrophy

Genes with this phenotype in their diseases (7):
- APOE (apolipoprotein E): age related macular degeneration 1 (OMIM:603075, 5/10)
- CFHR1 (complement factor H related 1): age related macular degeneration 1 (OMIM:603075, 5/10)
- HGSNAT (heparan-alpha-glucosaminide N-acetyltransferase): retinitis pigmentosa 73 (OMIM:616544, 1/6)
- NMNAT1 (nicotinamide nucleotide adenylyltransferase 1): spondyloepiphyseal dysplasia, sensorineural hearing loss, impaired intellectual development, and leber congenital amaurosis (OMIM:619260, 1/1)
- IMPDH1 (inosine monophosphate dehydrogenase 1): retinitis pigmentosa 10 (OMIM:180105)
- CFHR3 (complement factor H related 3): age related macular degeneration 1 (OMIM:603075, 5/10)
- HMCN1 (hemicentin 1): age related macular degeneration 1 (OMIM:603075, 5/10)
